Disease: thrombophilia due to thrombomodulin defect
Species: Caenorhabditis elegans
Database: Alliance of Genome Resources disease annotations
Description: A thrombophilia characterized by increased risk of developing arterial but not venous thrombosis that has material basis in mutation in the THBD gene on chromosome 20p11.21.
Identifier: DOID:0111908
Synonyms: THBD-related bleeding disorder; THBD-related coagulopathy; THPH12; thrombomodulin-related bleeding disorder; thrombomodulin-related coagulopathy
Parent terms: is a autosomal genetic disease; is a thrombophilia
Evidence codes: IEA electronic annotation

Associated genes (1):
- W01C8.5 (DM13 domain-containing protein): implicated via orthology, IEA based on THBD (Hsa)
